# Chromosome 5

Organism: Arabidopsis thaliana
Source: miEAA, miRBase Chromosomes precursor

microRNAs (77):
ath-MIR5641 ath-MIR172e ath-MIR8167e ath-MIR162b ath-MIR854e ath-MIR5644 ath-MIR870 ath-MIR8184 ath-MIR8173 ath-MIR5665 ath-MIR5643a ath-MIR2111b ath-MIR168b ath-MIR2937 ath-MIR319b ath-MIR396b ath-MIR398c ath-MIR156d ath-MIR5628 ath-MIR164c ath-MIR834 ath-MIR866 ath-MIR854b ath-MIR1888a ath-MIR3933
ath-MIR854c ath-MIR865 ath-MIR5657 ath-MIR8181 ath-MIR391 ath-MIR2939 ath-MIR10515 ath-MIR860 ath-MIR172b ath-MIR4243 ath-MIR405b ath-MIR5029 ath-MIR166c ath-MIR170 ath-MIR8167d ath-MIR390b ath-MIR822 ath-MIR398b ath-MIR166e ath-MIR3434 ath-MIR166d ath-MIR160c ath-MIR854d ath-MIR166g ath-MIR8177
ath-MIR5659 ath-MIR848 ath-MIR2938 ath-MIR5631 ath-MIR8167f ath-MIR156e ath-MIR162a ath-MIR5998b ath-MIR5629 ath-MIR854a ath-MIR420 ath-MIR5998a ath-MIR5638b ath-MIR164b ath-MIR169c ath-MIR166f ath-MIR5645f ath-MIR5027 ath-MIR5635a ath-MIR5643b ath-MIR399c ath-MIR4245 ath-MIR156f ath-MIR5015 ath-MIR156h
ath-MIR169b ath-MIR869
